LMO2 (LIM domain only 2) (part 2 of 3)
Homo sapiens, TFLink, small- and large-scale evidence

Targets, continued:
GOLM2, GOLPH3, GOPC, GORAB, GORASP1, GOSR2, GOT1, GOT2, GP1BA, GP5, GP9, GPA33, GPATCH11, GPATCH2L, GPATCH3, GPATCH8, GPBAR1, GPBP1, GPC2, GPC6, GPCPD1, GPKOW, GPLD1, GPN1, GPN2,
GPN3, GPR132, GPR137, GPR137C, GPR141, GPR146, GPR156, GPR160, GPR162, GPR171, GPR180, GPR183, GPR27, GPR34, GPR62, GPR65, GPR68, GPR75, GPR78, GPR82, GPR84, GPRIN3, GPT2, GPX1, GPX2,
GPX4, GPX7, GRAMD1A, GRAP2, GRB10, GRB2, GREM2, GRHL1, GRHL2, GRIA2, GRIFIN, GRIN2C, GRIP1, GRIPAP1, GRK2, GRK3, GRK4, GRK5, GRK6, GRM8, GRN, GRPEL2, GRSF1, GSC2, GSDMA,
GSDMB, GSE1, GSG1L, GSK3A, GSK3B, GSKIP, GSN, GSPT1, GSPT2, GSTA4, GSTCD, GSTM3, GSTO2, GSTZ1, GTF2A1, GTF2A2, GTF2F2, GTF2H1, GTF2H3, GTF2H5, GTF2I, GTF3C1, GTF3C2, GTF3C3, GTF3C4,
GTF3C6, GTPBP2, GTPBP4, GTPBP8, GTSF1, GUCD1, GUCY1A2, GUCY1B1, GUCY2D, GUSB, GVQW3, GXYLT1, GXYLT2, GYPA, GYPC, GYS1, GYS2, GZF1, H1-2, H1-4, H1-5, H2AC11, H2AC12, H2AC21, H2AC4,
H2AC6, H2AZ2, H2BC11, H2BC12, H2BC15, H2BC3, H2BC4, H2BC5, H2BC9, H3-3A, H3C1, H4C1, H6PD, HABP4, HACD1, HACE1, HACL1, HACL2, HADH, HADHA, HAGH, HAGHL, HAPLN1, HARS2, HAT1,
HAUS1, HAUS4, HAUS8, HAVCR2, HAX1, HBD, HBP1, HBS1L, HCFC1, HCFC2, HCK, HCLS1, HCN2, HCST, HDAC10, HDAC5, HDAC6, HDAC7, HDDC3, HDGF, HDGFL3, HDHD2, HEATR1, HEATR5A, HEATR5B,
HEBP1, HEBP2, HECA, HECTD1, HECTD3, HELQ, HELZ, HEMK1, HEMK2, HENMT1, HEPH, HERC1, HERC3, HERC4, HERC5, HERPUD1, HES1, HES4, HES7, HESX1, HEXD, HEY1, HEYL, HGD, HGH1,
HGSNAT, HHEX, HHIP, HHIPL1, HIBADH, HIBCH, HIC1, HIF1A, HIGD1A, HIGD1B, HIGD2B, HIKESHI, HINT3, HIRA, HIVEP3, HJURP, HK2, HK3, HLCS, HLF, HLTF, HMBOX1, HMBS, HMCN1, HMCN2,
HMG20A, HMG20B, HMGA1, HMGA2, HMGB1, HMGB2, HMGN1, HMGN2, HMGN4, HMGN5, HMGXB4, HMHB1, HMMR, HMSD, HNF1A, HNF4G, HNRNPA0, HNRNPA1, HNRNPA2B1, HNRNPAB, HNRNPC, HNRNPD, HNRNPDL, HNRNPF, HNRNPH2,
HNRNPK, HNRNPLL, HNRNPM, HNRNPR, HNRNPUL1, HNRNPUL2, HNRNPUL2-BSCL2, HOATZ, HOMER1, HOMER2, HOMER3, HOOK1, HOOK2, HOOK3, HOXA6, HOXC10, HOXC12, HOXC6, HOXD8, HP1BP3, HPCAL1, HPDL, HPF1, HPN, HPS3,
HPS5, HPS6, HPSE, HRH3, HRK, HS2ST1, HS3ST3A1, HS3ST3B1, HS3ST5, HSBP1, HSCB, HSD11B1, HSD17B11, HSD17B12, HSD17B6, HSDL2, HSF1, HSF2BP, HSP90B1, HSPA12B, HSPA14, HSPA4, HSPA4L, HSPB1, HSPBAP1,
HSPE1, HSPE1-MOB4, HSPG2, HSPH1, HTATSF1, HTD2, HTR5A, HTR6, HTR7, HTRA3, HTRA4, HTT, HUNK, HUS1, HYCC1, HYCC2, HYI, HYKK, HYOU1, IARS1, IARS2, IBA57, ICAM1, ICAM2, ICAM3,
ICAM4, ICE2, ID2, ID4, IDE, IDH1, IDH2, IDH3A, IDH3B, IDH3G, IDI1, IER2, IER5, IER5L, IFFO1, IFI6, IFIH1, IFIT3, IFITM2, IFNA2, IFNAR1, IFNGR1, IFNGR2, IFRD2, IFT122,
IFT140, IFT20, IFT22, IFT25, IFT27, IFT56, IFT57, IFT74, IFT81, IGBP1, IGF1R, IGF2BP2, IGF2BP3, IGF2R, IGFBP3, IGFBP7, IGFL3, IGFLR1, IGHMBP2, IGKC, IGKV1D-43, IGLC1, IGLC7, IGLJ3, IGLJ5,
IGLJ7, IGLL1, IGLV11-55, IGLV3-10, IGLV3-16, IGLV6-57, IGLV7-46, IGSF11, IGSF23, IGSF9B, IKBIP, IKBKB, IKBKE, IKZF1, IKZF4, IKZF5, IL10RA, IL15, IL15RA, IL17RA, IL17RB, IL17RC, IL17RD, IL17RE, IL18,
IL18R1, IL18RAP, IL19, IL1R1, IL1RAP, IL2, IL21R, IL2RB, IL3, IL33R, IL4I1, IL5, IL5RA, IL6R, IL6ST, IL7, IL7R, ILF2, ILK, ILKAP, ILRUN, IMMP1L, IMPA2, IMPACT, IMPDH2,
INA, INAFM2, INF2, ING1, ING2, ING4, ING5, INHBB, INKA1, INKA2, INO80, INO80B, INO80B-WBP1, INO80C, INO80E, INPP1, INPP5A, INPP5B, INPP5E, INPP5F, INPPL1, INSIG1, INSIG2, INSL6, INSM2,
INSR, INSRR, INTS1, INTS12, INTS13, INTS14, INTS15, INTS2, INTS4, INTS7, INTU, INVS, IPCEF1, IPMK, IPO11, IPO13, IPO4, IPO7, IPPK, IQCB1, IQCH, IQCN, IQGAP1, IQGAP2, IQSEC1,
IQSEC2, IRAK1, IRAK1BP1, IRF2, IRF2BP1, IRF2BP2, IRGQ, IRS1, IRX3, IRX5, ISCA2, ISG15, ISM1, ISM2, ISOC1, ISOC2, ISY1, ISYNA1, ITCH, ITFG2, ITGA2, ITGA2B, ITGA4, ITGA5, ITGA6,
ITGA7, ITGAL, ITGAM, ITGAV, ITGB1, ITGB1BP1, ITGB2, ITGB3, ITGB3BP, ITGB4, ITGB7, ITGB8, ITK, ITM2A, ITM2B, ITPA, ITPKB, ITPKC, ITPR2, ITPRIP, ITPRIPL1, ITSN1, ITSN2, IVD, IVNS1ABP,
JADE3, JAK1, JAK3, JAM3, JAML, JARID2, JAZF1, JDP2, JKAMP, JMJD6, JMJD7, JOSD1, JPH1, JRKL, JSRP1, JTB, JUNB, JUND, JUP, KANK2, KANK3, KANSL1L, KANSL2, KANTR, KAT14,
KAT2A, KAT2B, KAT5, KAT6A, KAT6B, KAT7, KATNAL1, KATNAL2, KATNB1, KATNIP, KAZALD1, KBTBD3, KBTBD4, KBTBD6, KBTBD7, KCMF1, KCNA2, KCNA3, KCNA5, KCNA6, KCNA7, KCNB2, KCNC4, KCNE2, KCNG2,
KCNH1, KCNH2, KCNH3, KCNH4, KCNH5, KCNH6, KCNH8, KCNIP1, KCNJ2, KCNJ3, KCNJ4, KCNJ5, KCNJ9, KCNK12, KCNK13, KCNK17, KCNK5, KCNK9, KCNMB3, KCNMB4, KCNN1, KCNN2, KCNQ1, KCNQ2, KCNQ4,
KCNS2, KCNT2, KCTD10, KCTD12, KCTD15, KCTD16, KCTD20, KCTD3, KCTD4, KCTD5, KCTD6, KCTD7, KCTD8, KDELR2, KDELR3, KDF1, KDM1A, KDM1B, KDM2A, KDM3A, KDM3B, KDM4A, KDM4B, KDM4D, KDM5A,
KDM5B, KDM5C, KDM7A, KDR, KDSR, KHDC1, KHDC4, KHDRBS1, KHDRBS3, KHK, KHNYN, KHSRP, KIAA0408, KIAA0513, KIAA0586, KIAA0753, KIAA0825, KIAA0930, KIAA1143, KIAA1549, KIAA1586, KIAA1614, KIAA1958, KIAA2013, KICS2,
KIF11, KIF13B, KIF14, KIF16B, KIF18A, KIF18B, KIF1B, KIF20B, KIF21A, KIF21B, KIF23, KIF24, KIF26B, KIF27, KIF2A, KIF3B, KIF4B, KIF5A, KIF7, KIFC2, KIN, KL, KLC1, KLF10, KLF14,
KLF16, KLF3, KLF6, KLF7, KLHDC10, KLHDC4, KLHDC7B, KLHDC9, KLHL10, KLHL18, KLHL20, KLHL22, KLHL24, KLHL26, KLHL27, KLHL29, KLHL3, KLHL32, KLHL36, KLHL4, KLHL42, KLHL6, KLRF2, KLRG1, KLRK1,
KMO, KMT2A, KMT2B, KMT2C, KMT2D, KMT2E, KMT5A, KMT5B, KMT5C, KPNA4, KPNA5, KPNB1, KRABD2, KRAS, KRCC1, KREMEN1, KRI1, KRIT1, KRR1, KRT25, KRT35, KRT4, KRT76, KRT79, KRT80,
KRTAP10-4, KRTAP10-6, KSR1, KSR2, KTI12, L1CAM, L3HYPDH, L3MBTL2, LACC1, LACTB, LACTB2, LAMA3, LAMB1, LAMC1, LAMC3, LAMP1, LAMP3, LAMTOR1, LAMTOR2, LAMTOR3, LAMTOR4, LAPTM4A, LAPTM5, LARP1B, LARP4B,
LAS1L, LASP1, LAT, LATS1, LAX1, LBH, LBHD1, LBR, LBX2, LCA5, LCE2C, LCE3A, LCK, LCLAT1, LCN10, LCN2, LCN6, LCNL1, LCOR, LCORL, LDAH, LDB1, LDHA, LDHAL6B, LDHC,
LDHD, LDLR, LDLRAD4, LEF1, LEFTY1, LEMD2, LEMD3, LEPROTL1, LETM1, LETMD1, LFNG, LGALS1, LGALS12, LGMN, LGR6, LHB, LHFPL1, LHFPL5, LHPP, LHX9, LIAS, LIF, LIG3, LIG4, LIMD1,
LIMD2, LIMK2, LIMS1, LIN37, LIN54, LIN7A, LIN7B, LIN7C, LIPA, LIPT1, LLPH, LMAN2, LMBR1, LMBRD2, LMCD1, LMF2, LMNA, LMNB1, LMO2, LMTK2, LMTK3, LMX1B, LNPEP, LNX2, LOC101059915,
LONP1, LONP2, LOXL3, LOXL4, LPAR1, LPAR5, LPAR6, LPCAT1, LPCAT3, LPCAT4, LPGAT1, LPIN2, LPXN, LRAT, LRATD1, LRATD2, LRCOL1, LRFN4, LRIG2, LRMDA, LRP10, LRP11, LRP12, LRP2BP, LRP3,
LRP5, LRP6, LRPPRC, LRR1, LRRC1, LRRC10B, LRRC14, LRRC17, LRRC20, LRRC23, LRRC24, LRRC27, LRRC3, LRRC30, LRRC31, LRRC32, LRRC34, LRRC37B, LRRC3C, LRRC40, LRRC41, LRRC42, LRRC45, LRRC46, LRRC47,
LRRC49, LRRC58, LRRC59, LRRC63, LRRC7, LRRC70, LRRC71, LRRC8A, LRRC8B, LRRC8C, LRRC8D, LRRIQ3, LRRK1, LRRN1, LRRN2, LRRN4, LRWD1, LSG1, LSM14B, LSM3, LSM5, LSM7, LSP1, LTB4R, LTBP1,
LTBP2, LTBP3, LTC4S, LTN1, LTO1, LUC7L2, LUC7L3, LURAP1, LURAP1L, LUZP1, LXN, LY75, LY9, LY96, LYG2, LYL1, LYPD5, LYPD6, LYPLAL1, LYRM4, LYRM7, LYRM9, LYSMD1, LYSMD2, LYSMD3,
LYVE1, LZIC, LZTFL1, LZTR1, LZTS1, LZTS2, LZTS3, MAB21L2, MACO1, MAD2L1, MADCAM1, MADD, MAEL, MAF, MAF1, MAFA, MAFB, MAFG, MAFK, MAGEA11, MAGEF1, MAGEH1, MAGI1, MAGI3, MAGOH,
MAIP1, MAK, MAL, MALRD1, MALT1, MAML1, MAML2, MAML3, MAMSTR, MAN1A1, MAN1A2, MAN1C1, MAN2A2, MAN2C1, MANBA, MANBAL, MANEA, MAOB, MAP1A, MAP1LC3B, MAP1LC3B2, MAP1S, MAP2K1, MAP2K4, MAP2K5,
MAP2K7, MAP3K1, MAP3K10, MAP3K13, MAP3K2, MAP3K3, MAP3K4, MAP3K5, MAP3K7, MAP3K8, MAP3K9, MAP4, MAP4K1, MAP4K5, MAP6D1, MAP7D1, MAP9, MAPK1, MAPK10, MAPK14, MAPK1IP1L, MAPK8, MAPK8IP3, MAPK9, MAPKAP1,
MAPKAPK5, MAPKBP1, MARCHF1, MARCHF2, MARCHF3, MARCHF4, MARCHF5, MARCHF6, MARCHF7, MARCHF8, MARCKS, MARCKSL1, MARCO, MARK1, MARK2, MARK3, MARK4, MAS1, MASP2, MAST2, MAST4, MASTL, MAT2A, MATCAP1, MATCAP2,
MATN4, MATR3, MAU2, MAVS, MAZ, MBD2, MBD3, MBD3L1, MBD5, MBD6, MBLAC2, MBNL1, MBOAT1, MBOAT2, MBP, MBTD1, MBTPS2, MCC, MCEE, MCEMP1, MCF2L, MCFD2, MCL1, MCM10, MCM3AP,
MCM6, MCM8, MCMBP, MCOLN2, MCOLN3, MCRIP1, MCTP2, MCUB, MCUR1, MDFI, MDGA1, MDH1, MDH2, MDM2, MDM4, MDN1, MDP1, ME1, MEAF6, MEAK7, MECP2, MECR, MED10, MED12L, MED13,
MED13L, MED14, MED15, MED17, MED18, MED21, MED22, MED23, MED24, MED25, MED29, MED31, MED4, MEF2A, MEF2B, MEFV, MEGF9, MEI1, MEIOSIN, MEIS2, MELK, MELTF, MEMO1, MEPCE, METAP1,
METAP2, METRN, METTL13, METTL15, METTL18, METTL23, METTL25, METTL27, METTL4, METTL5, METTL6, MEX3B, MEX3D, MFAP1, MFAP3, MFAP3L, MFAP4, MFF, MFN1, MFNG, MFSD12, MFSD2A, MFSD2B, MFSD6, MGA,
MGAT2, MGAT4B, MGAT4D, MGAT5, MGME1, MGMT, MGRN1, MGST3, MIA2, MIB1, MIB2, MICAL3, MICALL1, MICALL2, MICOS10, MICOS10-NBL1, MICU2, MICU3, MID1, MID1IP1, MID2, MIDN, MIER2, MIF4GD, MILR1,
MIMS1, MIMS2, MINDY1, MINDY2, MINDY3, MINK1, MINPP1, MIOS, MIR1915HG, MIS12, MISFA, MISO1, MISP3, MITF, MIX23, MKKS, MKLN1, MKNK1, MKNK2, MKRN2, MLC1, MLEC, MLF1, MLH1, MLKL,
MLLT1, MLLT11, MLLT3, MLNR, MMP16, MMP17, MMP23B, MMP24, MMP24OS, MMP25, MMRN2, MMS19, MMS22L, MMUT, MNAT1, MND1, MNMIP1, MNS1, MNT, MOB1B, MOB3A, MOB3C, MOCS3, MOGAT1, MOGS,
MOK, MON1B, MON2, MORC1, MORC2, MORC3, MORN1, MORN2, MORN4, MORN5, MOS, MOSPD2, MPC1, MPDU1, MPG, MPHOSPH10, MPHOSPH6, MPHOSPH8, MPI, MPL, MPLKIP, MPND, MPO, MPRIP, MPST,
MPV17L2, MPZL3, MRC2, MRE11, MRFAP1L1, MRGBP, MRGPRX2, MRM2, MROH5, MRPL1, MRPL10, MRPL11, MRPL12, MRPL15, MRPL16, MRPL17, MRPL18, MRPL20, MRPL21, MRPL22, MRPL27, MRPL3, MRPL32, MRPL36, MRPL39,
MRPL40, MRPL44, MRPL46, MRPL47, MRPL50, MRPL51, MRPL54, MRPL58, MRPL9, MRPS10, MRPS15, MRPS16, MRPS17, MRPS18A, MRPS18C, MRPS23, MRPS26, MRPS28, MRPS31, MRPS34, MRPS35, MRPS6, MRPS7, MRTFA, MRTO4,
MS4A14, MS4A2, MS4A3, MS4A4A, MS4A7, MSANTD1, MSANTD2, MSANTD3, MSH2, MSH3, MSH4, MSL1, MSL3, MSMO1, MSMP, MSRB2, MSS51, MSX1, MT1F, MT1G, MT1H, MT1X, MTA2, MTA3, MTBP,
MTCH1, MTCH2, MTCL1, MTCL2, MTERF1, MTERF3, MTERF4, MTF1, MTF2, MTFMT, MTFP1, MTFR1, MTFR1L, MTG2, MTHFD1, MTHFD1L, MTHFS, MTIF2, MTMR1, MTMR12, MTMR14, MTMR4, MTMR8, MTMR9, MTNAP1,
MTOR, MTPN, MTR, MTREX, MTRF1, MTRF1L, MTRFR, MTRNR2L1, MTSS2, MTTP, MTUS1, MTX1, MTX2, MUC1, MUC12, MUL1, MVB12A, MVD, MVK, MX1, MX2, MXRA8, MYADM, MYADML2, MYB,
MYBBP1A, MYBL1, MYBL2, MYBPHL, MYC, MYCBP2, MYCT1, MYD88, MYEOV, MYG1, MYH10, MYH9, MYL10, MYL11, MYL12A, MYL12B, MYL6, MYLIP, MYLK, MYLK4, MYO10, MYO18B, MYO1C, MYO1D, MYO1F,
MYO1G, MYO5B, MYO6, MYO7A, MYOM3, MYPOP, MYRF, MZB1, MZF1, MZT2A, MZT2B, N4BP1, N4BP2, N4BP2L1, NAA15, NAA16, NAA20, NAA30, NAA35, NAA50, NAAA, NAB2, NABP1, NACAD, NADK,
NADK2, NADSYN1, NAE1, NAGA, NAIF1, NANOGNB, NANOS1, NANOS2, NANOS3, NANP, NANS, NAP1L1, NAP1L5, NARF, NARS1, NAT10, NAT16, NAXE, NBEAL1, NBEAL2, NBL1, NBN, NBPF1, NBPF3, NCAM2,
NCAPD2, NCAPG, NCAPG2, NCAPH2, NCBP1, NCBP2, NCBP2AS2, NCBP3, NCCRP1, NCDN, NCEH1, NCF2, NCK2, NCKAP1, NCKAP1L, NCLN, NCOA1, NCOA2, NCOA3, NCOA4, NCOA6, NCOA7, NCOR2, NCR2, NCR3LG1,
NCSTN, NDC80, NDEL1, NDFIP1, NDN, NDOR1, NDRG2, NDRG3, NDST1, NDST3, NDUFA11, NDUFA12, NDUFA13, NDUFA2, NDUFA5, NDUFA9, NDUFAB1, NDUFAF1, NDUFAF3, NDUFAF4, NDUFAF5, NDUFAF7, NDUFAF8, NDUFB10, NDUFB3,
NDUFB5, NDUFB6, NDUFB7, NDUFB9, NDUFC2-KCTD14, NDUFS2, NDUFS3, NDUFS5, NDUFS6, NDUFV3, NECAB3, NECAP2, NEDD1, NEDD4L, NEDD9, NEGR1, NEIL2, NEIL3, NEK1, NEK11, NEK2, NEK4, NEK5, NEK6, NEK7,
NEK9, NELFA, NELFB, NELFCD, NEMP1, NEMP2, NENF, NET1, NETO2, NEU2, NEURL1, NEURL1B, NEURL2, NEXMIF, NF1, NF2, NFAM1, NFAT5, NFATC1, NFATC2, NFATC3, NFE2, NFE2L1, NFE2L2, NFIL3,
NFKB1, NFKB2, NFKBIA, NFKBIB, NFKBID, NFKBIZ, NFS1, NFU1, NFX1, NFXL1, NFYA, NFYB, NFYC, NGB, NGDN, NGFR, NGLY1, NGRN, NHERF1, NHLRC2, NHP2, NHSL1, NIBAN1, NIBAN2, NIBAN3,
NICN1, NICOL1, NID1, NIF3L1, NIFK, NIM1K, NINL, NIPAL1, NIPAL2, NIPSNAP2, NIPSNAP3A, NIPSNAP3B, NIT1, NIT2, NKAIN2, NKAIN3, NKAIN4, NKAPL, NKD1, NKG7, NKRF, NKX3-2, NLE1, NLGN1, NLGN2,
NLK, NLN, NLRC3, NLRC5, NLRP12, NLRP3, NLRP8, NMB, NME1, NME2, NME3, NME7, NME8, NME9, NMNAT1, NMRK1, NMT1, NMT2, NOA1, NOC2L, NOC3L, NOCT, NOD1, NOD2, NODAL,
NOG, NOL10, NOL11, NOL4L, NOL7, NOL8, NOL9, NOM1, NOP10, NOP14, NOP53, NOPCHAP1, NOS1AP, NOS3, NOSIP, NOTCH1, NOTCH3, NOXA1, NOXO1, NPAT, NPBWR1, NPC1, NPHP1, NPHP4, NPL,
NPM2, NPR2, NPTXR, NPW, NPY, NPY5R, NR2C1, NR2C2, NR2F2, NR2F6, NR3C2, NR4A2, NRARP, NRDC, NRG2, NRG4, NRN1, NRN1L, NRP1, NRROS, NRTN, NRXN2, NSA2, NSD2, NSL1,
NSMAF, NSMCE1, NSMCE2, NSMCE4A, NSUN2, NSUN3, NSUN5, NSUN6, NSUN7, NT5C, NT5C3A, NT5DC3, NT5DC4, NT5M, NTAQ1, NTF4, NTHL1, NTMT1, NTN1, NTNG2, NTRK1, NTRK3, NUB1, NUBP2, NUCB2,
NUCKS1, NUCLEOLIN, NUDC, NUDCD1, NUDCD2, NUDCD3, NUDT1, NUDT13, NUDT14, NUDT15, NUDT17, NUDT18, NUDT19, NUDT2, NUDT3, NUDT4, NUDT4B, NUDT5, NUDT9, NUFIP1, NUFIP2, NUGGC, NUMA1, NUMBL, NUP107,
NUP133, NUP155, NUP160, NUP205, NUP210, NUP214, NUP37, NUP43, NUP54, NUP62, NUP85, NUP93, NUP98, NUSAP1, NUTF2, NUTM1, NWD2, NXF1, NXPE3, NXT1, NYAP1, OAF, OAT, OAZ2, OBSL1,
OCIAD2, OCSTAMP, ODAD1, ODAD4, ODC1, ODF2L, ODR4, OGA, OGDHL, OGFOD1, OGFR, OGFRL1, OGG1, OGT, OLA1, OLFML1, OLFML3, OMA1, ONECUT3, OPA1, OPRK1, OPRL1, OR10J1, OR10Q1, OR14A16,
OR2A12, OR2AG2, OR2C1, OR2V1, OR3A2, OR4D9, OR4L1, OR4X2, OR52I1, OR52K1, OR56A1, OR6C4, OR6K3, OR6M1, OR6P1, OR9A4, ORAI1, ORAI2, ORAI3, ORC2, ORC5, ORMDL1, OSBP, OSBPL11, OSBPL1A,
OSBPL6, OSBPL7, OSBPL9, OSGEP, OSGIN2, OSM, OSMR, OSTC, OSTF1, OSTN, OTOA, OTOGL, OTOP1, OTUD1, OTUD3, OTUD7B, OTULIN, OTULINL, OTX1, OVCA2, OVOL1, OXCT1, OXER1, OXLD1, OXNAD1,
OXSM, OXSR1, P2RX1, P2RX5, P2RY1, P2RY10, P2RY11, P2RY14, P3H1, P3H4, P4HA1, P4HA2, P4HB, P4HTM, PA2G4, PAAF1, PAAT, PABIR2, PABPC4, PABPN1, PACC1, PACS1, PACS2, PACSIN1, PACSIN2,
PADI2, PADI4, PAFAH1B2, PAFAH2, PAGR1, PAICS, PAIP2B, PAK1IP1, PAK6, PALB2, PALD1, PALM2AKAP2, PAN3, PANK2, PANX1, PAOX, PAPOLB, PAPSS1, PAQR9, PARD3, PARD6A, PARD6B, PARK7, PARL, PARP1,
PARP14, PARP15, PARP2, PARP3, PARP4, PARP8, PARP9, PARPBP, PARS2, PARVG, PATL1, PATZ1, PAWR, PAX2, PAXIP1, PBDC1, PBRM1, PBX3, PC, PCBD1, PCBD2, PCBP1, PCBP2, PCBP3, PCBP4,
PCCA, PCDH10, PCDH19, PCDH20, PCDH9, PCDHA10, PCED1B, PCGF5, PCID2, PCIF1, PCLAF, PCM1, PCNA, PCNP, PCNX2, PCNX3, PCNX4, PCOLCE2, PCP4L1, PCSK2, PCSK4, PCSK7, PCTP, PCYT1A, PCYT2,
PDAP1, PDCD10, PDCD11, PDCD2, PDCD5, PDCD6, PDCD7, PDCL2, PDE10A, PDE12, PDE1C, PDE3A, PDE4A, PDE4D, PDE6C, PDE6D, PDE6G, PDE7A, PDE9A, PDGFA, PDGFC, PDGFRL, PDHA1, PDIA2, PDIA3,
PDIA5, PDK3, PDK4, PDP1, PDP2, PDPN, PDRG1, PDS5A, PDS5B, PDSS1, PDSS2, PDXK, PDZD2, PDZD7, PDZD8, PEA15, PEAK1, PEAK3, PEAR1, PEDS1, PEDS1-UBE2V1, PEG10, PEMT, PENK, PES1,
PET100, PET117, PEX10, PEX11B, PEX12, PEX13, PEX3, PEX39, PEX5L, PEX6, PEX7, PFDN2, PFKFB1, PFKFB4, PFKL, PFN1, PFN3, PFN4, PGAM1, PGAM5, PGAP1, PGAP2, PGAP4, PGBD1, PGBD3,
PGBD5, PGD, PGGHG, PGGT1B, PGK1, PGLS, PGLYRP2, PGM2, PGS1, PHACTR4, PHAF1, PHB1, PHB2, PHC3, PHETA1, PHETA2, PHF12, PHF2, PHF20L1, PHF21A, PHF23, PHF3, PHF6, PHF7, PHGDH,
PHGR1, PHKA2, PHOSPHO1, PHOX2A, PHPT1, PHTF1, PHTF2, PHYH, PHYHIPL, PHYKPL, PIANP, PIAS1, PIAS4, PIBF1, PICALM, PIERCE2, PIEZO1, PIF1, PIGB, PIGBOS1, PIGC, PIGF, PIGG, PIGK, PIGL,
PIGM, PIGN, PIGP, PIGT, PIGV, PIGX, PIGY, PIGZ, PIH1D2, PIK3AP1, PIK3C2B, PIK3CA, PIK3CB, PIK3CG, PIK3IP1, PIK3R1, PIK3R2, PIK3R4, PIK3R5, PIKFYVE, PIM1, PIM2, PIM3, PIN1, PIN4,
PIP4K2A, PIP4K2C, PIP5K1B, PIPOX, PITPNA, PITPNC1, PITPNM1, PITPNM2, PITRM1, PITX3, PIWIL4, PJA2, PJVK, PKD1L3, PKDREJ, PKIA, PKIB, PKIG, PKM, PKMYT1, PKP2, PKP3, PLA2G12A, PLA2G15, PLA2G2A,
PLA2G4B, PLAAT2, PLAAT5, PLAG1, PLAGL1, PLAGL2, PLAU, PLBD2, PLCB2, PLCB3, PLCG2, PLCL1, PLCL2, PLCXD2, PLD2, PLD3, PLD4, PLD6, PLEC, PLEK, PLEK2, PLEKHA2, PLEKHA3, PLEKHA6, PLEKHG1,
PLEKHG2, PLEKHG6, PLEKHM2, PLEKHM3, PLEKHO1, PLEKHO2, PLK2, PLK3, PLK4, PLLP, PLPBP, PLPP1, PLPP5, PLPPR5, PLRG1, PLS1, PLSCR1, PLSCR2, PLVAP, PLXNA3, PLXNB2, PLXNB3, PMAIP1, PMEL, PMF1,
PMIS2, PML, PMM1, PMPCA, PMPCB, PMS1, PNLIPRP2, PNMA1, PNMT, PNPLA8, PNPO, PNPT1, PNRC2, POC1A, PODXL2, POFUT1, POFUT2, POFUT4, POGK, POGLUT1, POGLUT2, POGLUT3, POLB, POLD3, POLDIP2,
POLDIP3, POLE, POLE2, POLE3, POLE4, POLG, POLG2, POLH, POLI, POLK, POLL, POLM, POLR1B, POLR1C, POLR1F, POLR1G, POLR2A, POLR2B, POLR2C, POLR2D, POLR2G, POLR2H, POLR2I, POLR2L, POLR2M,
POLR3A, POLR3B, POLR3C, POLR3D, POLR3F, POLR3K, POLRMT, POM121L2, POMK, POMP, POMT1, POP5, POT1, POU2F1, POU2F2, POU3F1, POU4F1, POU4F2, POU6F1, PPA2, PPAN, PPARA, PPARGC1B, PPAT, PPBP,
PPDPF, PPEF1, PPFIA1, PPHLN1, PPIA, PPIB, PPID, PPIF, PPIG, PPIH, PPIL2, PPIL3, PPIL4, PPIL6, PPIP5K2, PPM1B, PPM1D, PPM1E, PPM1F, PPM1G, PPM1H, PPM1K, PPM1M, PPME1, PPOX,
PPP1CA, PPP1CB, PPP1CC, PPP1R12A, PPP1R12B, PPP1R13B, PPP1R15B, PPP1R16A, PPP1R16B, PPP1R2, PPP1R35, PPP1R3B, PPP1R3D, PPP1R7, PPP1R9B, PPP2R1A, PPP2R1B, PPP2R2A, PPP2R2C, PPP2R3C, PPP2R5A, PPP2R5B, PPP2R5C, PPP2R5E, PPP3CA,
PPP3CC, PPP4C, PPP4R1, PPP4R3A, PPP5D1P, PPP6R1, PPP6R2, PPRC1, PPTC7, PPWD1, PRADC1, PRAM1, PRCC, PRDM1, PRDM10, PRDM15, PRDM16, PRDM2, PRDX2, PRDX3, PRDX5, PRDX6, PREB, PRELID1, PRELID2,
PRELID3A, PRELID3B, PREP, PREPL, PREX1, PRF1, PRICKLE1, PRICKLE4, PRIM1, PRIMPOL, PRKAB1, PRKAB2, PRKACA, PRKACB, PRKACG, PRKAG1, PRKAG2, PRKAR1B, PRKCB, PRKCE, PRKCI, PRKCQ, PRKD2, PRKD3, PRKDC,
PRMT3, PRMT7, PRMT9, PRND, PROC, PROCA1, PROCR, PROK2, PROKR1, PRORP, PROS1, PRPF18, PRPF3, PRPF38A, PRPF38B, PRPF4, PRPF40A, PRPF40B, PRPS2, PRPSAP1, PRR11, PRR12, PRR14, PRR16, PRR22,
PRR29, PRR5-ARHGAP8, PRR7, PRRC2B, PRRC2C, PRRG2, PRRT4, PRSS12, PRSS38, PRSS54, PRSS57, PRTFDC1, PRUNE1, PRX, PRXL2C, PSAP, PSAT1, PSCA, PSD, PSD3, PSD4, PSEN1, PSIP1, PSMA1, PSMA2,
PSMA7, PSMB1, PSMB4, PSMC1, PSMC5, PSMC6, PSMD11, PSMD12, PSMD13, PSMD3, PSMD4, PSMD7, PSMD9, PSME2, PSME3, PSME4, PSMG1, PSMG2, PSPH, PSRC1, PSTK, PSTPIP1, PSTPIP2, PTAFR, PTAR1,
PTBP3, PTDSS1, PTEN, PTGDR, PTGDR2, PTGER2, PTGER4, PTGES2, PTGES3, PTGES3L, PTGFRN, PTGIR, PTGR2, PTGR3, PTGS2, PTH2, PTH2R, PTK2, PTK2B, PTK6, PTMA, PTPDC1, PTPMT1, PTPN1, PTPN12,
PTPN13, PTPN21, PTPN22, PTPN23, PTPN4, PTPN5, PTPN6, PTPN7, PTPN9, PTPRB, PTPRE, PTPRG, PTPRM, PTPRN2, PTRH2, PTRHD1, PTTG1, PTTG1IP, PTTG2, PTX3, PUDP, PUF60, PURA, PURB, PUS1,
PUS7L, PUSL1, PWWP2B, PXDN, PXK, PXMP2, PXMP4, PXN, PXT1, PYGB, PYGL, PYROXD1, PYURF, QDPR, QKI, QPCT, QRFPR, QRICH1, QRSL1, QSER1, QSOX1, QSOX2, QTMAN, R3HDM1, R3HDM2,
R3HDM4, RAB10, RAB11FIP1, RAB11FIP2, RAB12, RAB18, RAB21, RAB22A, RAB24, RAB25, RAB27A, RAB29, RAB2B, RAB30, RAB32, RAB33A, RAB39A, RAB3C, RAB3D, RAB40A, RAB40B, RAB40C, RAB42, RAB44, RAB4A,
RAB4B, RAB5A, RAB5B, RAB5IF, RAB6B, RAB7A, RAB7B, RAB8B, RABAC1, RABEP2, RABEPK, RABGAP1L, RABGEF1, RABGGTB, RABL3, RAC2, RAC3, RACGAP1, RAD21, RAD21L1, RAD23A, RAD23B, RAD51, RAD51AP1, RAD51C,
RAD52, RAD54L, RAD9A, RAD9B, RAE1, RAET1G, RAF1, RAG1, RAI1, RALA, RALB, RALBP1, RALGDS, RALGPS1, RALY, RAMAC, RAN, RANBP1, RANBP10, RANBP2, RANBP6, RANBP9, RANGAP1, RAP1B, RAP1GDS1
